Gene list: GOMF_STRUCTURAL_CONSTITUENT_OF_CYTOSKELETON
Species: Mus musculus
Database: MSigDB 2026.2.Mm, GO molecular function
Description: structural constituent of cytoskeleton
Exact source: GO:0005200

Members (90):
Acta1, Acta2, Actb, Actbl2, Actc1, Acte1, Actg1, Actg2, Actl10, Actl9, Actn2, Actn4, Actr10, Actr2, Actr3, Actrt1, Actrt2, Actrt3, Add1, Add2, Add3, Ank2, Ank3, Arpc1b, Arpc2,
Arpc3, Arpc4, Arpc5, Camk2b, Crocc, Cylc1, Cylc2, Dbnl, Des, Epb41, Epb41l2, Epb41l3, Gfap, Ina, Krt14, Krt16, Lmna, Lmnb1, Lmnb2, Loricrin, Map1s, Mybpc1, Mybpc2, Mybpc3, Myl9,
Myom1, Myom2, Nefh, Nefl, Nefm, Odf2, Plec, Pls3, Prph, Sprr1b, Sprr2a1, Sptb, Sptbn1, Sptbn2, Sptbn4, Synm, Tln1, Tln2, Tnnt2, Tpm1, Tpm2, Ttn, Tuba1a, Tuba1b, Tuba1c,
Tuba4a, Tuba8, Tubal3, Tubb1, Tubb2a, Tubb2b, Tubb3, Tubb4a, Tubb4b, Tubb5, Tubb6, Tubd1, Tube1, Tubg1, Vim
